ID3 (inhibitor of DNA binding 3) (part 1 of 2)
Homo sapiens, GTRD 20.06

Method: at least one ChIP-seq meta-cluster of the factor in the promoter, -1000 to +100 bp from the transcription start site

Bound genes (4453):
MRPL9, TRIP4, UTP3, ENSG00000224043, EBP, YOD1, PDIA5, WIZ, RPSA, TIFA, EIF2B1, SYNPO2L-AS1, MICAL3, CHRNB1, MGRN1, NUP85, RNGTT, SMARCD2, ITPK1, LACTB2-AS1, SLC36A1, ADIPOR1, SLC9B1, FOSL2, NKAIN1,
MGST3, IQCN, C9orf85, SAP30-DT, ARAP1, SLC35A4, CARD8-AS1, GTPBP2, MIR7-3, BTN3A2, AC013565.3, DNTTIP1, POLD4, SIGIRR, RABL3, RNF43, TBCK, MED18, POP4, PPP1R9B, HERC4, PLK3, ALG5, DBF4B, PRMT3,
LRRC51, DDX11-AS1, UQCR11, STK25, BLTP3B-DT, GCK, VPS9D1, PRPF4, CDC50A, EOLA1-DT, FASTKD5, HIBCH, SLC67A1-AS, SPEG, GGA3, METTL3, MGME1, UBTF, DZIP3, EPRS1, AL355483.3, COL17A1, MICU2, RFXANK, ENSG00000275688,
LOC124900530, DNMBP, NAMPT, ENSG00000272762, ZNF320, OSER1-DT, SCAF11, SLC5A3, OSR2, RANBP3, USP42, KDM1A, AC017083.1, PCLAF, UGT1A6, ENSG00000255663, AL034548.1, TRIM41, CHMP4A, GTF2IRD1, ZSCAN9, ENSG00000233825, DGAT2-DT, PPM1H, XIAP,
HOMER1, PPP3CA, JRKL, MXD3, AL356488.2, TRIM46, LRCH4, C12orf76, RAD23A, ZCWPW1, MMAB, FAF2, EBLN3P, SEH1L, ADCK2, COQ8B, PPIL3, NIP7, GIT2, VSNL1, RGL1, MRPS12, MED20, CLIC4, ATG14,
SLC43A1, THEM4, NDUFA6, KIF22, FRMD8, EXD3, TMEM179B, CCNC, ELAVL1, RPP14, TTC32, TOX2, LRRC59, PUM2, LOC124901405, PEX11A, CDK5RAP3, SGO2, CXorf49C, CSNK2B, IP6K2, ZNF473, RNA5SP18, ARV1, TRIM36,
MCM8-AS1, ID2-AS1, BORCS7, H1-5, TRIB3, DHCR7, IPO13, PHACTR4, ALDOA, NDUFS6, CNOT6L, NCAPH, SENP1, NUP88, HDAC1, ZNF337, ENSG00000253603, IMMP2L, RPL35, ATAD2, MCM6, CALR3, ENSG00000255401, BBS1, MXI1,
LOC124904039, LYRM1, ENSG00000248275, STYXL1, HYCC2, MPG, NIPSNAP2, GYG1, LGMN, CCDC186, MIR3912, VPS33B, AP2A2, BLM, AKAP8L, MRTFA, TCAIM, PICALM, LRRC49, ZNF687-AS1, TMEM203, LSM8, HIGD2B, ENSG00000216621, YTHDF2,
LOC124905134, SEC23B, API5, AC015912.3, PRPF6, VTRNA1-2, RNF186-AS1, KCNC3, H6PD, RAG1, TIGD6, ENSG00000215154, SLC25A32, CNOT7, SMYD5, RAD9B, ENSG00000251161, OSER1, CORO2A, CHMP4B, CEMP1, CEP95, ZFP62, PDK1, CNBD2,
LY6G6F, MTDH, ENSG00000174840, NBN, SEC61G, SNORD13, DERA, ENSG00000252211, PCBP4, WSB1, RAB11B, SLC5A6, TMEM143, ZBTB9, TMEM62, CPSF7, TTC14-DT, CENPK, DHCR24, PAWRP1, ENTPD4, ZBED5, ENSG00000177337, TTC27, ENSG00000245526,
LINC02985, EIF4H, NR2F2, ENSG00000259522, NCOA3, XPR1, HDLBP, ENSG00000227775, GOLGA5, ENSG00000250560, CCNT2, ENSG00000261423, ZSCAN32, AC091212.1, IFTAP, NDUFAF1, RRP1B, GAPDH, FRAT1, YKT6, APOBEC3H, ZNF143-AS1, AURKAIP1, ENSG00000236153, PPP6R2,
MACROD1, SLC35B4, ARF6, STPG1, ACSL6, SHBG, NDUFAF3, HMGCS2, PKP2, ENSG00000272663, TPRKB, TRMT5, METTL25, FUCA1, WDR81, SGTA, IPO4, LTO1, GRK4, HNRNPL, PLD3, ENSG00000245281, ENDOV, AC112220.2, AC100793.2,
SPRED2, ATAD3B, ATG5, GUK1, PIGG, PTK6, DPH5, LINC03015, GFM2, PRKCG, ACTL6A, RNU2-17P, SNRNP70, FBXL12, ENSG00000225513, CD164, RRM1, NIPSNAP1, AC093904.1, MIR648, AC069213.1, EIF4A3, DIS3L, QNG1, TRAPPC8,
HACL2, DPY30, AHCYL2, CCDC47, EIF2D, VCL, SLC25A45, INO80E, UBE3B, BRAP, TGDS, SLC12A2, LINC00689, PIGB, SCAP, WASF1, PRPSAP1, RAPGEFL1, ARID5B, PRUNE1, SRSF8, IER2, AAR2, CA5BP1, ARHGEF1,
CASP8, TENT5A, PSD3, NBPF11, NSA2, EIF4ENIF1, PLCD1, KIF14, EIF5, AL512288.1, TBC1D9B, SARS2, FAM133B, CHTOP, ASPG, ENSG00000282682, GVQW3, PHF19, ASH1L, GDA, RHOC, TRAPPC3, MYO1E, SDAD1P1, STK26,
UBE2J2, POLR3D, LOC101929566, FBXO28, LRP2BP, ENSG00000253798, GNS, AC008764.6, UIMC1, SDHAP2, ZNFX1, EPB41L4B, ZNF627, MND1, NOSIP, MRPL4, PANK3, RASSF7, GFER, INTS7, MRPS18B, CENPQ, AL157813.1, SH3BGRL3, RABGEF1,
CEP250, POLR2F, MAP7-AS1, MAF1, UBE2S, GRAMD4, RXRA, ENSG00000224358, CCND1, C6orf62, HEXIM2, ZNF280D, KTI12, ZFP91, STRIP1, SCN4A, GCNT3, CDK11A, RMRP, MAN2A2, C18orf54, PARP16, OTULIN, CUL3, AC005342.1,
MRFAP1, ENSG00000230299, SUGCT, WDR45B, B4GALT1-AS1, GUF1, MIR615, ENSG00000224647, RAP2B, LRRC40, PPIE, MIR6090, ZNF295-AS1, CAST, LRIG2, LOC107984948, MRPS16, WDPCP, AC125494.1, SNX6, ATP5ME, NFYC, STARD10, KPTN, GLRX,
SH3BGRL2, MMUT, TOE1, LRRC41, NKAPD1, LRRC46, TRIP11, POLR2H, TMOD3, ATP6V0A1, RFX1, MEMO1, ZP3, NDUFS7, RNASEH1, ENSG00000250938, TAFAZZIN, EGR1, RNFT1, SNAP47, AP001160.3, KIDINS220, RAB18, SCYL1, KLF13,
FARSB, AL512380.1, ENSG00000272657, HAUS3, PTP4A1, PECR, TATDN3, AL645608.1, PPP1R14B-AS1, SCRG1, MRPL38, PRC1, WDR75, ACOX3, SNHG5, FAM53A, EEF1AKMT1, CERT1, WDR24, AKIRIN2, PRR14, MARVELD2, CFAP20, TMEM161B, GTPBP3,
OSGEPL1, LNCTAM34A, ENSG00000180385, NDUFC2, TRIM32, IKZF5, TEAD4, ENSG00000268230, ENSG00000279602, WIPF2, BORA, AL132712.1, KNSTRN, HPS5, AGL, ENTR1, MDM2, MARCHF6, CLASRP, MAD2L1, DTWD2, ENSG00000231856, ENSG00000256591, CIRBP, H4C8,
RSPH3, ENTPD6, SMPDL3B, MDH2, ENSG00000229582, ALKBH5, TK2, ENSG00000238123, AC008982.2, HARS2, SLC25A1, MFSD12, AC015849.2, PRKCSH, FAABTP, PIGL, TOP1, KDM7A-DT, IL4I1, RTN3, ZNF341-AS1, TTF2, ENSG00000261067, BRPF1, TRIM23,
MRC1, PKNOX1, ENSG00000273345, KDM4A, MATCAP2, PACC1, LOC124903667, RGS9BP, RNA5SP146, LSM2, RPS20, MRPL24, CEP57L1, SOX13, ENSG00000232559, OPA1, LMO7, ERCC4, NARS2, SRD5A3-AS1, SHMT1, CHCHD10, PRAME-AS, APPL2, CHCHD2P1,
C1orf220, ACAP3, HAGHL, RUSF1, SRSF5, RIOK1, ERCC8, ADAT1, MORN4, OLFML2B, MET, UGP2, AC010735.2, FBXL8, LPXN, DUOX1, POLQ, PSMD12, C1orf198, ENSG00000272524, C5orf24, CD82, HECA, TM2D1, ADAP1,
HPCAL4, ENSG00000228274, AC092067.1, MRPL52, STX5-DT, CHD4, MRPS15, RBM12, SLC25A4, NSMCE3, SPEF1, TOR1AIP1, H2AC12, MFAP1, C19orf44, ZMPSTE24, LDHA, RPL15, NPHP4, RETSAT, CRLS1, MRFAP1L2, LRIG3, NPM3, MIR200C,
AGGF1, DCPH1, SYNCRIP, FGFR1OP2, TMEM169, SF3A1, UBR1, HSD17B6, TMEM238L, RFX2, LIMS1, ERP29, GANAB, FAM78A, ZNF174, PSMD8, ZFP36L1, WARS1, RPL12, EMSY-DT, ZCWPW2, ZFP69, PPA1, SUPT4H1, ZNF649,
LINC00339, NUDT5, ENSG00000271853, LRWD1, TEP1, TIMM8B, PPP1R3B, CLIC1, THAP11, KLC2, PHC2, CDC42SE1, EML2, SYT12, RBM22, PSMD7-DT, SAP30, SQLE, LINC00898, DNAJB12, GTF2B, SUMO3, POLR3C, DDX56, CLK2,
RIMKLB, INKA2, PDE4A, COQ5, ENSG00000224616, RXRB, MAST4, TIGD5, CCT8, MORF4L1, MYL12-AS1, POR, ENSG00000258504, MICOS10, LOC100419318, AC099508.1, SUMF2, ESRRA, PCMT1, LTBP4, RELT, SPAG5, ENSG00000228350, PUF60, ENSG00000224311,
RNVU1-22, SYK, AC069185.1, MAGI3, MTO1, TERF2, CYP39A1, CCAR2, VCF1, RND3, MRPL10, SKA3, MRPS35, RPL29, KCTD21-AS1, MAFA, CSTPP1, ENSG00000224505, STK40, C8G, ENSG00000276087, NDUFS3, ZNHIT2, ENSG00000255439, TMEM253,
GOLGA2, TAMALIN, RBFOX2, KIZ, PSMF1, ANKRD42-DT, EBNA1BP2, PCCB, TFIP11-DT, LINC01635, HUS1, AL023881.1, AP003419.2, AC027644.3, WDR1, AL359711.2, ZNF8, ATF7, RNPEP, MTFR1, ENSG00000232098, RPPH1, L3MBTL4, ZNF785, WTAP,
WDR12, MATCAP1, IGF2BP3, CSRP2, NR3C2, TRIB1, USP37, UBE2M, CATIP-AS1, NUCLEOLIN, FMC1-LUC7L2, MSMO1, RPL22L1, RMND1, DPYSL2, ENSG00000124224, NDUFB4, AVIL, LNX2, TSLIG2, MRPL43, SNRPD3, SLC9A8, TMEM101, GLUL,
DIAPH1, SNX2, TUT4, ENSG00000267059, RNASEH1-DT, PDLIM7, FDXACB1, RPL3P1, EEF1A1P23, BORCS8, RPA2, LRP1, DDX5, AL136141.1, TOR1A, C5orf15, C1orf74, ATP13A4, PLS1, ASCC1, LINC00240, CAPZB, AC073263.2, LENEP, EBAG9,
RNF141, MIR375, ZNF557, RUSF1-DT, GARS1, NPM1, EMD, COQ8A, CIP2A, SEC22C, SERPINB10, SLC4A1AP, EEF1D, C7orf25, LINC01342, RAD9A, CLTA, AC128709.1, C1orf116, ARPC1B, PRSS2, KRI1, ANTKMT, ANAPC4, U47924.1,
SRP14-DT, PIH1D2, KAT5, CAND1, PARL, TULP2, RN7SL346P, CHD1, CZIB-DT, EIF2AK4, VRK3, FBXO24, MOCS2-DT, GATAD2A, SNORD2, ENSG00000273654, LENG8, PRPF31, ENSG00000244300, RNF7, COQ7, ENSG00000230530, ENSG00000264070, NUP205, LGALS4,
PLK5, ILDR2, AC145285.6, AC063919.1, BDP1, KCTD14, M6PR, COX18, TMA16, CPEB4, ATP6V0B, HSD17B12, ECI1, ING5, AL161938.1, ALG14, MIR4754, FHIP1B, DCUN1D4, UBE2D3, ADRM1, ENSG00000279901, SMCO1, VTI1A, ENSG00000257052,
ENSG00000227543, PITX1, AP4B1, SH3YL1, OSCAR, TCF25, PTOV1, RPL8, DYNLT1, ASL, G2E3, RECQL, ENSG00000273299, CCDC192, ENSG00000265008, ENSG00000187534, MYH9, AL034428.1, LARP4, SNX11, RAB8B, IPCEF1, ENSG00000275645, GPRC5C, SSH3,
ENSG00000227036, HCP5, ENSG00000213160, ZNF721, NCAPG2, MTPAP, TCTN3, DNLZ, SLC27A1, ADGRL1-AS1, KLRG1, ENSG00000229666, AIMP1, DBI, NUDT1, P4HB, EVPL, CDPF1, F12, ZKSCAN5, SKIC3, TRAP1, PTPRH, HNRNPA1, ZNF407,
ZNF200, ACSF3, ENSG00000236617, NUDCD1, FLYWCH1, AL031665.2, RNF220, CTSA, ENSG00000280778, OARD1, JMJD8, SDHA, ACYP2, AL049780.2, WASHC5, FOXN2, RFESD, PCGF1, TMEM30A-DT, YIPF5, USF3, OAZ3, GTF3C2-AS2, PDXP-DT, LETM2,
SRP68, LINC00112, TEF, RCBTB2, SCARNA2, ZCCHC7, LARP7, LONP1, SEPTIN5, POLR1C, STX12, BCAT1, NDC1, LMBR1, TMEM97, SLC38A2-AS1, MDM4, MIGA2, TMEM165, ENSG00000261471, SF3B4, FNTB, IGSF9, MRPS6, RPGRIP1L,
AL451085.1, ENSG00000262001, ITFG1, SLC25A10, LRRC57, TSPAN4, GGNBP2, MIR34AHG, TMEM18, TMEM68, MBLAC2, PHC3, RLN3, ANP32E, ARHGAP1, YIF1A, BLOC1S3, NME1-NME2, PCBP2, CFAP210, BDH1, DHX29, ZFYVE1, HNF4A, TSG101,
NPDC1, RUFY1, SCD, VPS33A, GABARAPL1, ZNF768, MAFK, TRIM14, PGF, NGLY1, TNRC6C, ALOX12B, POLR3B, TPRA1, PRP4K, SRR, SEC24C, S100A2, GADD45GIP1, POLR1F, PSMD14, LAMP1, RBM14-RBM4, ERAP2, ERC1,
ENSG00000261884, LINC01347, LINC01126, GPA33, CDKL3, NEK8, DHFR, PIGW, KIAA1549, COPS4, H2AJ, RUSC1, BCKDHA, RNU5E-6P, MEPCE, AC005280.1, RAB3GAP2, BICD2, MTREX, MARCHF6-DT, MIR4458HG, GHITM, ENSG00000228265, AC002470.1, C1orf216,
TAF6, NDUFA6-DT, NAPB, CENPP, NCEH1, FAM174C, EIF4EBP1, PHTF2, PLCH1, TSKU, MTHFD2L, RNVU1-21, RTL10, NDUFV3, BYSL, DHDDS, ENSG00000105793, APOM, PIGO-AS1, COMMD7, RPS16, ELL, DIAPH3, AC011601.1, LMAN2,
NOL6, PITRM1, DNAJC28, SLC31A1, APBB3, NRARP, GPI, RASSF4, RBMX, FBXL5, LPCAT3, CHILL1, SRFBP1, CYREN, AIG1, MRPL1, SLC38A2, MNS1, RNF216P1, ENSG00000271414, MOK, EFL1, IVD, KDM4C, CDCA5,
TMEM8B, PRDM1, SMIM15, CALM1, AL138831.1, WDTC1, ATF2, RPRD2, TMEM14B, NIBAN2, ACTG1, SLC31A2, DBF4, PLPBP, COA6-AS1, ANKRD54, TAF3, SOWAHC, AC068473.5, SLC30A10, ATP8B1-AS1, TSKU-AS1, MRPL20-AS1, DEDD, SEL1L2,
SEC22A, XRCC5, EIF4A2, PTCD1, TRAPPC10, RASSF1-AS1, WASHC2FP, SMG7-AS1, SNORD101, MAN1B1-DT, PGD, TYW1B, SLC38A6, DDX46, AC009163.7, ACTR3C, TBC1D22B, HACD2, RUVBL2, MOB1A, SGK2, SIGMAR1, DCP1B, EXOG, ZRANB3,
ZNF213, SLC25A42, CCR5AS, CTNNBL1, CHEK1, AKT2, NIFK, SLC33A2, XPOT, TOPORS, FAS, HAUS4, DNM1, AP3D1, POFUT4, ENSG00000263884, NEK9, ANP32A, GLIPR1L2, FAM228B, CDH17, PPIP5K2, HMGXB3, ENSG00000271040, DCAF7,
CREBBP, YTHDC1, AL138966.2, IWS1, DNAJC3, ENSG00000253320, TDRD3, PRPF19, ECHDC1, FAM220A, NUP107, EXOSC8, ATOSA, ENSG00000271361, STARD9, CDC123, RPS27, EEF2, EPHA1, ILF3-DT, LINC03040, EEF2K, HINT2, PMPCB, TOMM7,
BET1L, STXBP5, ANKRD27, ENSG00000181222, RPL3, CUL5, NDUFA12, TPR, OSBPL10, LINC00910, MARCHF2, RABAC1, ENSG00000245958, NMT1, CHFR, POP7, HDAC2, RPL10, LINC00620, HTATIP2, MPHOSPH10, DELE1, IZUMO4, TMEM41B, AC005229.4,
MIR191, BTNL8, GTF2IRD1P1, EXOSC4, ATP5MF, POU2F1, FGFR4, ENSG00000270136, FBXW5, HNRNPH3, RPH3AL, PPP3R1, CHERP, AMN1, SNORD55, ENSG00000227540, EIPR1, SEMA4B, IDH1, BIRC5, COG3, LINC02482, OIP5-AS1, MSL2, CNDP2,
AC022098.4, CD274, LETM1, AC053503.5, SEC61G-DT, HCG27, BLOC1S4, ENO3, PPFIA4, DNA2, SQLE-DT, SPATS2, SLBP, TBCA, TRANK1, KIAA0319L, ENSG00000268061, AP001107.3, AC104187.1, SLC39A6, EML6, MAX, SLC4A3, PRPF38B, SLC35F2,
DSN1, NRAS, CENPT, NCAPD2, BECN1, SLC38A9, EEF1G, NOL10, ENSG00000274760, ZNF83, ENSG00000260498, TRMU, THUMPD3, USPL1, DYRK3-AS1, FIG4, ANAPC16, ENSG00000268858, SLC35A3, TPGS1, NFKB1, ENSG00000279407, SMG7, ENSG00000231188, RAB43,
FNBP1, RBM34, ADAMTS9, IFRD2, ENSG00000235159, ZNRF2, ABCA3, NSRP1, RHCE, SDHAF2, USP8, HSP90AA1, NFKBIZ, BRPF3, KCNK5, PRKAA1, SNF8, ADAR, PRRC1, COX17, NAGLU, MYO19, MFN2, BRMS1L, SUPT5H,
PAFAH2, RNU12, ELP6, FAM13A, FAM187A, SEPTIN10, TTLL4, TTI2, FRS3, HNRNPF, CKS2, REXO4, ZNF454, LASP1, YIPF7, AC016773.1, SDE2, AC008686.1, MIR194-2HG, ABCB9, STUB1, RALGDS, LRRC8C-DT, SCOC, IRF3,
MRPS7, HSPA9, TBC1D30, ENSG00000270177, DNTTIP2, RING1, ELOF1, PIP4K2B, KNOP1, DPP8, ENSG00000279988, ZNF514, FAM227A, KIAA1586, PSMA3, CDC40, ENSG00000258457, COX16, APTX, AC118553.1, THAP9-AS1, GPT2, UBE2R2, LRIG2-DT, NUDT7,
TOMM6, SMARCC1, YWHAQ, LINC02166, PLA2G4E-AS1, PPP4R3B, RTKN, FOXA3, ZNF428, ENSG00000228015, RIN3, TOP3A, SLC35B2, TBX6, CSPP1, RAD1, KAT6A, IRF9, ZC3H7A, HELLS, CYTH1, AC011466.1, PABIR1, PSMG2, TTC13,
RANBP3-DT, ENSG00000261242, MRPL21, HSPA1B, ENSG00000203761, RILP, TBL1X, ENSG00000256950, DICER1-AS1, EMC3, TUBGCP6, DIXDC1, ADAM15, COPS5, ENSG00000267740, ENSG00000169084, SFT2D1, XRRA1, BRIX1, GUSB, UBR4, ZBED11, C2CD5, YY1AP1, CHCHD6,
YTHDC2, RCE1, MYCBP2, CCDC6, RNF32, NDUFB2-AS1, TRUB2, TKT, TMEM250, CDIPTOSP, ERH, UBE3C, PPP2CA, BMS1, IRAK1, QTGAL, NR1H3, LRR1, CCDC88A, FAF1, LRRCC1, VWA3B, RPN1, NAMPT-AS1, EPB41L4A,
PPP5D1P, LOC100507250, GALT, ARID4B, C1orf226, ENSG00000229862, AK9, TLE6, RMC1, CAMKMT, NEDD4, CCDC167, OSBPL3, ENSG00000064489, ATP6V1F, ZNF444, KRT7, AC005726.1, ENSG00000280331, CLDN6, CKB, RTN4, SLC7A7, ENSG00000278144, NOC4L,
ENSG00000260992, RPS17, LRBA, ZBTB45, CDC7, MISP, NAA80, RBKS, DSG1-AS1, SNORA78, CDK7, PCGF3-AS1, EEA1, DLAT, ZNF277, ANKRD42, BCL6, SPAG7, EHD1, RMDN3, WRNIP1, ENSG00000227625, COMMD6, TRIM47, STX18-AS1,
MVB12A, MGST1, DENND6A-DT, SBDS, EFHD1, KCTD10, MYL12B, GTSE1, SPATA33, MAPKAPK5, CTNNA1, RPE, CBFB, DHX38, TRABD2B, MR1, NWD1, SREBF2, ATP5MJ, SGSM3, TRPM4, PSMC4, NFKB2, ADGRB3, CFAP65-AS1,
SHLD1, CASC11, INO80B, ENSG00000257433, ANKRD39, ORMDL2, ENSG00000279306, LIN7B, VAMP1, LTV1, EPM2A-DT, DVL2, VWDE, PLEKHJ1, DISP3, TXNRD1, ENSG00000253695, INKA2-AS1, EGLN2, CCDC9, CCDC136, ITGB3, ABCB10, NEIL1, ZSCAN10,
FASTKD4, PTRHD1, CSAD, HSD17B1-AS1, LEPROTL1, AL645939.4, ENSG00000229947, POGZ, OTULIN-DT, DOCK4, THRAP3, ENSG00000270316, PPP2R5E, ID2, SHISA5, ENSG00000237643, MRM3, TNK2, MINDY2-DT, CAV2-DT, ENSG00000258529, CNTRL, NELFA, IMPDH1, ADGRA1,
LOC124900476, NRF1, COG5, PMPCA, TRNAU1AP, RUNDC3B, RASSF1, TXNL4A, PPP4R3B-DT, NUDT9, AC009812.1, HS3ST1, ENSG00000228327, ATF3, SELENOH, TRBC2, WBP11, CAMTA2, PPAT, EIF1AD, CNOT10, ENSG00000262099, SNORD42B, H3-3B, FAM81A,
STAT3, AP3B1, ENSG00000233203, LTA4H, UBN2, MAT2A, USP32, ENSG00000258384, BBLN, CCDC59, LOC105378482, SCAPER, CDKN1A, TOP2A, GPX1, SNORD25, CA8, MICA-AS1, COMMD4, AD000671.3, TGS1, GNA13, PRR3, XRN2, LZTR1,
SUMO2, RAB5IF, NAA16, NDUFA11, EIF3J, SARNP, DDX55, AC015795.1, RACK1, ATL3, SFXN3, CUTC, RMP24, VPS51, RHEB, RPS19BP1, ZBTB40, AC093249.2, SHARPIN, TPD52L1, ENSG00000260101, SCAMP2, RPS27L, TMED1, TZMP1,
RNF32-DT, RRP1, MBNL1, RPL24, FAM149DP, STMP1, ENSG00000188002, AC098850.2, LAMA3, PROSER1, SP3, SEMA4G, PELI1, ZNF143, ENSG00000279019, RN7SL688P, ENSG00000278013, MIR762HG, YBEY, FAM162A, ENSG00000166272, SH3RF2, DUSP23, PSTK, SFXN2,
GFM1, SPOP, SLC25A6, DMAP1, STK38, NDUFB7, ADO, SNRNP35, BX284668.6, FLVCR2, CFLAR, SWI5, CTTN, ZNF639, KIFC3, RPAP3, INSM2, LINC03011, VPS26C, ERCC5, GEMIN2, ANAPC5, HK1, NDUFA2, POLR2K,
CGGBP1, CABLES2, MON1B, SCLY, NUP37, ENSG00000280987, RIC8A, TCP11L2, SPINK6, C4orf33, KIAA1755, AL137802.2, GTF2H1, ENSG00000198106, AREG, PGM2L1, TMEM260, GTF3C4, PSMA4, ENSG00000261071, MIEN1, MYL5, CRACR2B, FLOT1, NPNT,
RNU6-92P, AP1G2, PBX3, THAP7, TMEM217, ISOC1, SERINC1, POLR3G, VPS54, CFAP68, PLEKHA6, ATP6V1C1, DERL3, AC006449.6, NBEAL1, CENPH, HIPK1, IFNAR1, ETS1, PRR14L, ENSG00000272994, GOLPH3, BICDL1, DYNC1LI2, H2AC6,
TMEM87A, RAB3D, YJU2B, PARP12, ENSG00000272980, SMC3, TGIF2, CRPPA-AS1, FOXRED1, HTRA2, FIZ1, LATS1, SPMIP8, TBC1D16, ETFBKMT, PIPOX, EIF3A, FBXO4, FAM3C, AP1M1, RALY, ALKBH3, MDN1, SETD6, TSTD3,
TSNAX, BUB1B, TBK1, BTBD8, VIM-AS1, TBCB, ENSG00000219993, TAF8, STX5, ATG101, RBSN, KLHL18, DNAI7, EIF4G2, CSNK1G2, TM2D3, SYPL1, ENSG00000255513, GPR137, ENSG00000248942, LOC124900193, TTC19, TDG, ENSG00000228393, MAML3,
POLE2, ENSG00000230866, CSTF3, EARS2, ENSG00000278952, ANKRD12, SNAP23, DDX3X, NHP2, LINC03014, LINC02762, CCT2, TANK, FAM120AOS, EFNA5, SEC62, GPSM3, LIG3, SYNGR4, QTRT1, PPP2R1A, SLC38A1, TPTEP1, AKTIP, EPCAM,
ENSG00000259788, FCHSD2, PYGO2, SF3A3, ENSG00000184220, ARRB1, ZNF133, ETF1, AL353771.1, TMEM87B, AZIN1, MEA1, GADD45B, HOXD3, RGMB, GPBP1L1, CPNE2, POLDIP3, MZT2A, CDKN2C, RNU2-4P, ENSG00000227671, ZGRF1, UBXN4, FBXL14,
ENSG00000258082, LOC101929609, NFE2L1, CRTAP, FASTKD1, LAS1L, ZNF335, ENSG00000272277, ESYT1, WDR48, UNC45A, PSMD9, PISD, FTSJ1, ENSG00000259595, PGBD2, ENSG00000256861, ODAD3, SORD2P, LENG1, CRADD, DECR1, RHBDD2, TMEM59, SLC39A7,
ARIH1, ENSG00000260608, ARL10, ENSG00000271949, ATP6V1H, MBTD1, MESD, MALAT1, PAPOLA, ACKR2, SFSWAP, AC145285.3, EWSAT1, DLGAP4-AS1, ZNF250, STYX, H2BC15, LINC01547, ECE2, AC084018.1, ING4, BANP, TUBB, ARHGEF10, RPL11,
TMEM164, CLU, RAD18, TMEM205, PRAME, ENSG00000258539, UBE2Z, MYL12A, SNX5, HSD17B4, NDC80, CMC2, RNASEH2C, LRP6, MTBP, DBNL, ENSG00000272146, CCDC138, ENSG00000255872, ENSG00000261304, EEPD1, MYH9-DT, VPS18, EXOC7, DHCR7-DT,
PPP1R21, RNU6-502P, ENSG00000260007, MED24, POLR2I, NOS3, ZNF860, ADAMTS15, NOP2, ENSG00000169093, GTSE1-DT, FSTL3, ANKRA2, KLHL7, TBCCD1, ASB8, ENSG00000248925, ENSG00000276302, RNF223, KYAT1, ENSG00000251131, ENSG00000228624, SPC24, MINDY2, ZFP36L2,
DYNC1LI2-DT, BSDC1, HTR5A, ZCCHC4, CCT4, BBS9, GCHFR, C19orf53, FOXP2, DAZAP1, MRM2, ACP2, UTP18, AC004771.4, ELP2, DNASE1L1, ZNF57, TFEB, MT1A, PRDX2, MIR3939, VPS53, H1-3, BCL2L12, ENSG00000260927,
MIR4470, BANF1, ENSG00000228175, PSMC2, HOMER2, GABPA, COIL, TPD52, INTS3, GDPD5, AKR1A1, TSSC4, VIM, RHBDF1, MIR4999, FGD4, SOCS2, NDUFAF7, TUBA1C, SPRYD7, DNAJC2, DDX17, ELF5, DHX35, RPS24,
IL18R1, RRP15, OTUD5, CTIF, FOXQ1, POMT2, RBM27, CAMSAP2, QPCTL, TLE1, CLEC16A, CDK12, HIP1R, AL118558.3, GATA6, PGAM5, ZNF213-AS1, MKS1, MIX23, FAM151B-DT, NLRC5, SAR1B, MAP1LC3B2, KCTD3, ARFIP2,
PPIL2, MFF, TNPO1, ARHGAP4, NFE2L2, HARS1, RPS3, PPP1R10, NAGA, GON4L, MACROD2, CCDC124, MZF1, ENSG00000258474, IFI6, CRYBG2, KLF4, TCEANC2, TRIM52, DHX58, HMGB3P22, MIR3678, ENSG00000163602, USP22, NUMA1,
SWSAP1, EME1, MRPL34, RPL30, LUC7L3, PAIP2, RAP1GAP, DDIT4, NT5C, PIP4K2C, GSPT1, A2M-AS1, LOC124904582, LRIG3-DT, CCDC137P1, H1-4, AC096649.1, CHSY3, ENSG00000254860, MAP3K5, TMED7, C1orf50, MIR3913-1, CEBPG, HEATR1,
CZIB, EXOSC10, CCND3, KCTD16, RNF115, DYNC1I1, POLI, TTBK2, YPEL3, KRTCAP2, MTNAP1, PDXP, SNHG1, TPI1P2, DMXL2, CRAT, MICB, JOSD2, SLC7A5, SLC39A9, ATXN2L, ZNF668, TMEM115, NKTR, ENSG00000231840,
SEC31A, GIPC2, BISPR, NQO2-AS1, TBXAS1, TJP3, PTPRK, ATPSCKMT, PIK3C2A, ROCK1P1, AL392046.1, PIK3IP1, TCTA, SLC25A28, LCOR, MACO1, SUPT3H, UBE2E3, HID1, ENSG00000260899, CLPB, THUMPD3-AS1, CBY1, URB2, AL139424.1,
CD72, OSBP, TMEM128, ACAD11, C17orf75, SARM1, MSX2, BCL2L1, MRPS28, TOB2, SLC38A7, NGRN, ZNF770, H2AC20, MKLN1, TTC14, ABCA17P, TRIM39, USE1, SCAF8, CNOT4, SPHK1, FGD5-AS1, AADACP1, LOC105371430,
WDR25, AC068831.6, CCNL2, SNAP29, CUEDC2, RNFT1-DT, MIR4734, CDC23, GTF2H3, MIR1231, RCOR3, USP48, HP1BP3, IMPA2, SEPTIN2, KLK2, DVL3, UFL1, TNIP1, RPS15, PROSER2, FBXO41, FBXW7, ENSG00000202360, AC135178.4,
NDUFAF2, EIF3D, CATSPERD, CEBPA-DT, LEO1, ZNHIT6, CDH15, NSMCE2, DALRD3, SNORD96A, SNHG12, LTBP3, PMVK, TDRKH, H1-10, ZNF252P, CCDC107, ENSG00000260774, CLP1, HYKK, RIC8B, ZNF646, LINC01606, CXXC1, ZNF821,
TNFSF15, ZZEF1, ENSG00000263017, ENSG00000279268, S100A11, NDUFB9, TSNAX-DT, PIK3R3, CTNNB1, CDC25B, DYRK3, LUC7L2, ENSG00000215447, CYB561A3, HIBADH, ANG, NUDT8, ERCC6L2, NUP155, ENSG00000269038, DCAF8, VPS4B, DYNC2I2, POLE, PFKFB2,
NKIRAS1, TRMT6, ZNF584, CCDC146, SLIT3, FDPS, ENSG00000261604, KRABD5, WDR37, LINC01392, POLD1, VPS37A, TOMM40L, ESYT2, ENSG00000279689, RPS12, SRSF4, HAUS8, GPR3, ENSG00000235058, GNB2, ZNF3, RBM3, MIR153-1, CNOT12
